# Apoptosis of Melanocyte in Vitiligo

Organism: Homo sapiens
Source: Enrichr library Elsevier Pathway Collection
Set type: genes taking part in a curated pathway
Resource: http://www.transgene.ru/disease-pathways/

Genes (29):
- BCL2 (BCL2 apoptosis regulator)
- CASP3 (caspase 3)
- CASP8 (caspase 8)
- CDC42 (cell division cycle 42)
- CYCS (cytochrome c, somatic)
- DAXX (death domain associated protein)
- FADD (Fas associated via death domain)
- FAS (Fas cell surface death receptor)
- FASLG (Fas ligand)
- ITPR1 (inositol 1,4,5-trisphosphate receptor type 1)
- KIT (KIT proto-oncogene, receptor tyrosine kinase)
- KITLG (KIT ligand)
- MAP2K1 (mitogen-activated protein kinase kinase 1)
- MAP2K2 (mitogen-activated protein kinase kinase 2)
- MAP2K7 (mitogen-activated protein kinase kinase 7)
- MAP3K1 (mitogen-activated protein kinase kinase kinase 1)
- MAP3K5 (mitogen-activated protein kinase kinase kinase 5)
- MAPK1 (mitogen-activated protein kinase 1)
- MITF (melanocyte inducing transcription factor)
- PDPK1 (3-phosphoinositide dependent protein kinase 1)
- PLCG1 (phospholipase C gamma 1)
- PTK2B (protein tyrosine kinase 2 beta)
- PTPN22 (protein tyrosine phosphatase non-receptor type 22)
- RAC1 (Rac family small GTPase 1)
- RAF1 (Raf-1 proto-oncogene, serine/threonine kinase)
- RASGRF1 (Ras protein specific guanine nucleotide releasing factor 1)
- SRC (SRC proto-oncogene, non-receptor tyrosine kinase)
- TRADD (TNFRSF1A associated via death domain)
- VAV2 (vav guanine nucleotide exchange factor 2)
